microRNA set: Cnot4
Species: Mus musculus
Database: miEAA, miRTarBase mature

microRNAs (3):
- mmu-miR-1958
- mmu-miR-703
- mmu-miR-124-3p
